Organism: Homo sapiens
Source: KEA3, ARCHS4.coexp library
Content: genes co-expressed with the kinase across public RNA-seq samples

Co-expressed genes (300):
ACAP2, ACSL4, ACTA2, ACTR2, ACTR3, ADAM17, ADAM9, ADAMTS12, ADGRL2, AFG1L, AGFG1, AGPAT5, AHR, AICDA, AKAP13, ANKRD33B, ANOS1, ANTXR2, ANTXRLP1, ANXA6, AP1S2, AP1S2P1, ARL5A, ARL5B, ASCC3,
ATP10D, ATP11B, ATP13A3, AZIN1, BACH1, BCAT1, BEX3, BGN, BTAF1, BTG2, CAB39, CALD1, CAP1, CCDC80, CCL22, CCN2, CD22, CD2AP, CD300E, CD80, CD86, CD93, CDC50A, CDH11, CDKN2B,
CHSY1, CLEC17A, CLEC7A, CLIC4, CMTM6, CNN1, COL4A1, COL4A2, COL5A1, CORO1C, COX7B2, CTNNB1, DACT1, DDX21, DDX3X, DDX60L, DENND11, DENND5A, DNAJC13, DOCK10, DOCK2, DSE, DUXAP5, EBI3, EFR3A,
EIF2AK2, EIF2AK3, EIF3A, ENAH, ENTPD1, ERBIN, ETF1, FAR1, FBN1, FCER2, FCRLA, FEM1B, FERMT2, FMNL3, FNBP1, FNDC3B, FSTL1, G3BP1, G3BP2, GALNT1, GALNT10, GASK1B, GCSAM, GDI2, GLIPR1,
GNA13, GPCPD1, GPR15, GPR55, GPX8, HIC1, HIF1A, HIPK3, HLA-DRA, HLA-DRB1, IFNGR1, IGF2R, IKZF2, IL13RA1, INHBA, IQGAP1, IRAK3, IRF4, ITGA11, ITGAV, ITGB1, ITPR2, JMJD1C, KCTD20, KIF5B,
KPNA4, L1TD1, LAPTM5, LCP1, LHFPL2, LIPN, LNPEP, LPCAT2, LRRK2, LTBP2, LTV1, LY75, LYN, MALT1, MAMDC2, MAP3K2, MAP3K5, MAPK6, MARCHF7, MBD2, MBNL1, MCL1, MDFIC, MEF2A, MFAP5,
MFN1, MKNK2, MOB1A, MSN, MSR1, MYO1E, MYO9B, NAB1, NAMPT, NAP1L1, NBN, NCF2, NCOR1P1, NCOR1P2, NCOR1P3, NDUFS6, NEK6, NEK7, NIBAN1, NIN, NOTCH2, NPM1, NR3C1, NRAS, NTN4,
NUCLEOLIN, NUFIP2, NUMB, NUS1, NXF3, OGFRL1, OLR1, OR4Q2, OR5H1, OSBPL8, OSGIN2, OXSR1, PALM2AKAP2, PANK3, PAWR, PDLIM5, PEBP1P2, PELI1, PI4K2B, PICALM, PIK3AP1, PIK3R6, PLEK, PLLP, PLXDC2,
POSTN, PPFIBP1, PPIAP15, PPP1R15B, PPP4R2, PPTC7, PSMB7P1, PTBP3, PTK2B, PURB, RAB23, RAB8B, RANBP2, RAPGEF1, RASSF3, RB1, RBM12, REST, RFTN1, RHOQ, RIC1, RNF32, ROCK1, RRAS2, SDC2,
SEL1L, SEMA7A, SEPTIN2, SERBP1, SFPQ, SHOC2, SINHCAF, SIPA1L1, SKIL, SLC12A6, SLC38A2, SLC4A7, SLC7A11, SLMAP, SMCHD1, SNX25, SOCS4, SP1, SPARC, SPCS3, SPOPL, SRGN, SRSF1, STARD4, STAT1,
STX16, SWAP70, SYNCRIP, TACC1, TAGLN, TDH, TET3, TGFB2, TGFBR1, TLR1, TLR2, TLR4, TLR6, TLR7, TM9SF3, TMED5, TMEM167A, TMEM87B, TNFRSF13B, TNFRSF17, TNFRSF8, TNPO1, TOX4P1, TPM1, TPM4,
TRAF1, TRIM60P18, TRIP12, TUT7, UBE2E1, UBE2J1, UBR5, UGP2, USO1, USP12, VCAN, WAPL, WDFY1, WDFY4, WDR1, WDR26, XPO1, ZBTB32, ZC3H12C, ZDHHC20, ZMAT3, ZMPSTE24, ZNF267, ZNF736, ZNF770

Kinase: STK38L (serine/threonine kinase 38 like)
